GO term: negative regulation of phosphatidylinositol biosynthetic process
Species: Bos taurus
Database: Gene Ontology annotations
Description: Any process that decreases the frequency, rate or extent of the chemical reactions and pathways resulting in the formation of phosphatidylinositol.
Identifier: GO:0010512
Parent terms: is a regulation of phosphatidylinositol biosynthetic process; is a negative regulation of phospholipid biosynthetic process
Regulates: negatively regulates phosphatidylinositol biosynthetic process
Aspect: biological process
Evidence codes: ISS sequence or structural similarity

Genes annotated directly (1):
- PDGFA (platelet derived growth factor subunit A): involved in, ISS
